Disease: hypoparathyroidism
Species: Mus musculus
Database: Alliance of Genome Resources disease annotations
Description: A parathyroid gland disease characterized by decreased function of parathyroid glands with underproduction of parathyroid hormone (PTH), leading to abnormally low ionized calcium levels in the blood.
Identifier: DOID:11199
Synonyms: idiopathic hypoparathyroidism
Parent terms: is a parathyroid gland disease
Child terms with annotated genes: hypoparathyroidism-retardation-dysmorphism syndrome (2); hypoparathyroidism-deafness-renal disease syndrome (1); autosomal dominant hypocalcemia 1 (1); familial isolated hypoparathyroidism (2); 22q11 Deletion Syndrome (41)
Evidence codes: IEA electronic annotation; TAS traceable author statement

Associated genes (4):
- Tbx1 (T-box 1): implicated via orthology, IEA based on TBX1 (Hsa)
- Tbce (tubulin-specific chaperone E): implicated via orthology, IEA based on TBCE (Hsa)
- Gata3 (GATA binding protein 3): implicated via orthology, IEA based on GATA3 (Hsa)
- Gcm2 (glial cells missing homolog 2): implicated, TAS (Gcm2<tm1Kry>) PMID:10910362 | implicated via orthology, IEA based on gcm (Dme)

Further genes annotated to more specific terms (42):
- Chrd (chordin)
- Hoxa3 (homeobox A3)
- Slc25a1 (solute carrier family 25 (mitochondrial carrier, citrate transporter), member 1)
- Crkl (Crk like proto-oncogene, adaptor protein)
- Fgf8 (fibroblast growth factor 8)
- Pth (parathyroid hormone)
- Trappc10 (trafficking protein particle complex 10)
- Arvcf (armadillo repeat gene deleted in velocardiofacial syndrome)
- Txnrd2 (thioredoxin reductase 2)
- Trmt2b (TRM2 tRNA methyltransferase 2B)
- Dicer1 (dicer 1, ribonuclease type III)
- Ednra (endothelin receptor type A)
- b2b1941Clo
- Casr (calcium-sensing receptor)
- Kat6a (K(lysine) acetyltransferase 6A)
- Aldh1a2 (aldehyde dehydrogenase family 1, subfamily A2)
- Tango2 (transport and golgi organization 2)
- Snap29 (synaptosomal-associated protein 29)
- b2b954Clo
- Cdc45 (cell division cycle 45)
- Zfp366 (zinc finger protein 366)
- b2b2696Clo
- Med15 (mediator complex subunit 15)
- Pi4ka (phosphatidylinositol 4-kinase alpha)
- Tgfbr2 (transforming growth factor, beta receptor II)
- Prodh (proline dehydrogenase)
- Ufd1 (ubiquitin recognition factor in ER-associated degradation 1)
- Dvl1 (dishevelled segment polarity protein 1)
- Prickle1 (prickle planar cell polarity protein 1)
- Plxnd1 (plexin D1)
- Trmt2a (TRM2 tRNA methyltransferase 2A)
- Mrpl15 (mitochondrial ribosomal protein L15)
- Ptcra (pre T cell antigen receptor alpha)
- Mapk1 (mitogen-activated protein kinase 1)
- Foxn1 (forkhead box N1)
- Vegfa (vascular endothelial growth factor A)
- Ess2 (ess-2 splicing factor)
- Dgcr8 (DGCR8, microprocessor complex subunit)
- Dock1 (dedicator of cytokinesis 1)
- Hira (histone cell cycle regulator)
- Ndst1 (N-deacetylase/N-sulfotransferase (heparan glucosaminyl) 1)
- Mrpl40 (mitochondrial ribosomal protein L40)
